Organism: Saccharomyces cerevisiae S288C
Source: Gene Ontology annotations
Aspect: molecular function
Evidence codes: IDA direct assay

Genes annotated directly (2):
- PEP4 (proteinase A): enables, IDA PMID:10655612
- YOS9 (Yos9p): enables, IDA PMID:19111666

GO term: oligosaccharide binding
Binding to an oligosaccharide, a molecule with between two and (about) 20 monosaccharide residues connected by glycosidic linkages.
Identifier: GO:0070492
Parent terms: is a carbohydrate binding
